GO term: cation binding
Species: Xenopus tropicalis
Database: Gene Ontology annotations
Description: Binding to a cation, a charged atom or group of atoms with a net positive charge.
Identifier: GO:0043169
Parent terms: is a ion binding
Child terms with annotated genes: AMP binding (6); glycine binding (4); spermidine binding (2); thiamine binding (1); thiamine pyrophosphate binding (7); phosphatidylcholine binding (22); arginine binding (2); dopamine binding (3); metal ion binding (1955); serotonin binding (7); epinephrine binding (5); norepinephrine binding (1); L-leucine binding (3); L-tyrosine binding (3); S-adenosyl-L-methionine binding (7)
Aspect: molecular function
Further genes annotated only to more specific terms: 2003
Evidence codes: IEA electronic annotation

Genes annotated directly: enables, IEA (14):
- amy2b (amylase, alpha 2B (pancreatic))
- pdp1 (pyruvate dehydrogenase phosphatase catalytic subunit 1)
- ppm1b (protein phosphatase, Mg2+/Mn2+ dependent 1B)
- ilkap (ILK associated serine/threonine phosphatase)
- ppm1a (protein phosphatase, Mg2+/Mn2+ dependent 1A)
- ppm1d (protein phosphatase, Mg2+/Mn2+ dependent 1D)
- gbe1 (glucan (1,4-alpha-), branching enzyme 1)
- ppm1g (protein phosphatase, Mg2+/Mn2+ dependent 1G)
- ppm1f (protein phosphatase, Mg2+/Mn2+ dependent 1F)
- ppm1l (protein phosphatase, Mg2+/Mn2+ dependent 1L)
- amy2a (amylase, alpha 2A (pancreatic))
- ppm1k (protein phosphatase, Mg2+/Mn2+ dependent 1K)
- pdp2 (pyruvate dehyrogenase phosphatase catalytic subunit 2)
- ppm1e (protein phosphatase, Mg2+/Mn2+ dependent 1E)
